VRK3 (VRK serine/threonine kinase 3)
Homo sapiens, KEA3, STRING.bind library

Content: physical partners from STRING

Interacting proteins (23):
DUSP3 ANKLE2 CRY2 TUBG2 CKAP5 TSR1 PNO1 RIOK1 TP53 CRY1 CSNK1G3 CSNK1G2 BYSL PER2 RIOK2 RPS3 TUBG1 CSNK1G1 PER1 TUBD1 LTV1 PER3 TIMELESS
